# Thyrotoxicosis with toxic multinodular goiter

Organism: Homo sapiens
Source: Human Phenotype Ontology gene annotations

Genes with this phenotype in their diseases (3):
- CACNA1S (calcium voltage-gated channel subunit alpha1 S): Thyrotoxic periodic paralysis (ORPHA:79102, very frequent)
- GABRA3 (gamma-aminobutyric acid type A receptor subunit alpha3): Thyrotoxic periodic paralysis (ORPHA:79102, very frequent)
- KCNJ18 (potassium inwardly rectifying channel subfamily J member 18): Thyrotoxic periodic paralysis (ORPHA:79102, very frequent)

Identifier: HP:0011785
Synonyms: Thyrotoxicosis with toxic multinodular goitre
Parent terms: is a Hyperthyroidism
